microRNA set: mir-499
Organism: Sus scrofa
Source: miEAA, miRBase Family precursor

microRNAs (1):
- ssc-mir-499
